# LINC01611

Organism: Homo sapiens
Source: Enrichr library lncHUB lncRNA Co-Expression
Set type: genes whose expression correlates most with the named gene across public RNA-seq samples
Resource: https://amp.pharm.mssm.edu/lnchub/

Genes (100):
RUMY4, MED8, NELFE, RUMY1, TF, APOH, ST20-MTHFS, PSMD4, MAGEA2, ALG3, SCNM1, AGXT, BOLA3, MAGEA10, COX7B2, DCAF8L2, TIMM8A, COA4, LRRC69, MAGEA12, C11orf24, APOA1, OR8G5, CENPL, NDUFAF4,
APOC2, SF3B6, PSMB4, ABCG5, DEPDC1, SNRPC, HRG, CT45A10, CSAG2, GALK1, FETUB, ATOX1, MRPS15, CDC25C, DDX53, MAGEA2B, CKS1B, PDCD5, MTX1, PCYT2, FGGY, UBE2F-SCLY, MTHFS, TSLIG1, COQ3,
RUMY2, FAM133A, CSAG1, MAGEA3, OXER1, NR1I3, PPP4R3C, SSX1, NPB, GBP7, CYP7A1, CSAG3, DEFB133, GTSF1, YIF1B, PCGF1, TAF11, GLYCTK, MAGEA11, OR56B4, POC1A, METTL5, OR52L1, MALSU1, SLCO6A1,
APOC3, F2, OR56A5, SMUG1, DTYMK, MAGEA6, SLC38A3, AMBP, TROAP, RPF2, MAGEA1, PSMB2, CFAP20DC, OR8A1, RNF181, TMEM14A, RTP3, PXMP2, ITIH1, POU6F2, RUMY3, GCK, LINC03043, MIX23, ARG1
